Pathway: MET interacts with TNS proteins
Species: Rattus norvegicus
Database: Reactome, Enrichment Map gene sets
Identifier: 10186809
Note: members projected from human orthologs

Genes (5):
Hgf, Tns4, Itgb1, Met, Tns3
